# adult fruitless pIP-a (male) neuron

Organism: Drosophila melanogaster
Source: Alliance of Genome Resources curated wild-type expression

Adult male fruitless neuron that develops from neuroblast DL2 (CP3) (Ren et al., 2016) and has its cell body in the posterior inferior protocerebrum (Yu et al., 2010). In the brain, it has arbors in the lateral protocerebral complex (Yu et al., 2010). It descends to the ventral nerve cord, where it has presynaptic terminals in all three thoracic neuromeres (Cachero et al., 2010; Yu et al., 2010). There are approximately 22 of these cells per hemisphere (Ren et al., 2016).

Genes expressed here (1):
- fru (fruitless): (adult stage, immunohistochemistry) PMID:24440391; (adult stage, in situ reporter) PMID:18786359; 1 more

Identifier: FBbt:00110609
Synonyms: adult male fruitless pIP1 neuron; male P2b neuron; male pIP-a neuron
Parent terms: is a adult fruitless pIP-a neuron; part of male organism
